motor activity (GO:0003774)
Caenorhabditis elegans, WormEnrichr library GO Molecular Function AutoRIF Predicted zscore

Set type: genes predicted for the term from their co-expression with genes already linked to it

Genes (200):
aat-5, abts-3, acr-19, acy-2, aex-3, aexr-3, amt-3, apt-9, arcp-1, arrd-17, B0361.4, C03H5.6, C26D10.6, C34B4.3, cab-1, cah-2, cal-4, camt-1, cat-1, cdka-1, cha-1, cho-1, ckk-1, ckr-2, clh-2,
cmk-1, cpna-5, daf-37, daf-5, dgk-5, DH11.5, dmsr-1, dmsr-8, dop-1, dop-2, dop-5, dop-6, drn-1, dyn-1, eat-4, egl-21, egl-47, egl-8, exp-2, F10E7.9, F19C6.3, F20A1.4, F20D6.8, F21D12.3, F28E10.1,
F32B5.7, F54C9.7, F54G2.1, F58H1.7, fbxa-24, flp-1, flp-15, flp-18, flp-5, flp-6, flp-7, flp-9, frpr-18, frpr-9, gar-2, gbb-1, gbb-2, glb-23, glb-24, glb-25, glc-3, gpa-3, gpa-7, gpcp-1, gpr-158,
H01G02.3, H10E21.5, hif-1, ida-1, ilcr-1, irk-1, jip-1, jnk-1, jun-1, K02F2.5, K05F1.6, kcc-2, kcnl-1, kcnl-2, kcnl-3, kin-1, klp-4, kvs-1, kvs-2, kvs-3, lev-10, lgc-39, lgc-41, lgc-56, lgc-57,
lgc-58, lim-9, lite-1, madd-4, marc-5, mfsd-6, mgl-3, mpz-1, nca-2, ncs-2, ncx-4, nep-11, nep-21, nep-26, nhr-88, nlp-1, nlp-13, nlp-14, nlp-18, nlp-43, nlp-8, nlp-9, nlp-99, npr-16, npr-18,
npr-2, npr-25, npr-27, npr-28, npr-3, npr-7, nrsn-1, nrx-1, nssp-70, olrn-1, pde-1, pde-3, pde-4, pdf-1, pdfr-1, pghm-1, pitp-1, plc-1, pll-1, prhg-1, ptl-1, qui-1, R13H4.5, R13H7.2, rab-3,
rbf-1, rgs-6, saeg-1, sbt-1, scd-2, seb-3, shk-1, shl-1, sipa-1, slo-2, snt-3, snt-4, srsy-2, ssr-2, sue-1, sul-2, syd-1, T07F12.4, T12A7.2, T28D6.5, tax-6, tbc-8, tent-5, tom-1, tpa-1,
trk-1, trp-2, twk-17, unc-10, unc-103, unc-104, unc-13, unc-14, unc-16, unc-18, unc-2, unc-25, unc-43, unc-58, unc-7, unc-79, unc-80, unc-9, VM106R.1, xbx-5, Y54G2A.26, Y9C2UA.1, ZC443.4, ZC581.9, zig-5
